normal prospore membrane formation
Schizosaccharomyces pombe, PomBase single-locus phenotype annotations

A cellular process phenotype in which prospore formation assembly is normal (i.e. indistinguishable from wild type). In prospore formation, the nascent membrane forms at the meiotic outer plaque and grows until closure occurs and forespores, or prospores, are formed.

Identifier: FYPO:0004927
Synonyms: normal ascospore-type prospore membrane assembly; normal forespore membrane formation
Parent terms: is a normal cellular process

Genes whose perturbation gives this phenotype (2):
- meu14 (sporulation specific PIL domain protein Meu14): meu14-DD (amino_acid_mutation, Not assayed or wild type, microscopy) PMID:20410137
- mok12 (spore wall alpha-1,3-glucan synthase Mok12): mok12delta (deletion, microscopy) PMID:16420355
